# positive regulation of proteasomal ubiquitin-dependent protein catabolic process (GO:0032436)

Organism: Mus musculus
Source: miEAA, GO Annotations indirect mature

microRNAs (144):
mmu-miR-290a-5p, mmu-miR-466n-5p, mmu-miR-669m-3p, mmu-miR-1192, mmu-miR-466k, mmu-miR-5101, mmu-miR-3082-5p, mmu-miR-466q, mmu-miR-706, mmu-miR-30e-5p, mmu-miR-101a-3p, mmu-miR-1195, mmu-miR-709, mmu-miR-223-3p, mmu-miR-3065-5p, mmu-miR-466a-3p, mmu-miR-500-3p, mmu-miR-344f-5p, mmu-miR-149-5p, mmu-miR-344d-3p, mmu-miR-24-3p, mmu-miR-344e-3p, mmu-miR-340-5p, mmu-miR-181a-5p, mmu-miR-758-3p,
mmu-miR-467g, mmu-miR-759, mmu-miR-10b-5p, mmu-miR-297b-3p, mmu-miR-29b-1-5p, mmu-miR-339-5p, mmu-miR-5119, mmu-miR-425-5p, mmu-miR-466f-3p, mmu-miR-21a-5p, mmu-miR-155-5p, mmu-miR-466l-3p, mmu-miR-362-5p, mmu-miR-546, mmu-miR-3470b, mmu-miR-5125, mmu-miR-30a-5p, mmu-miR-3082-3p, mmu-miR-1197-3p, mmu-miR-182-5p, mmu-miR-466f, mmu-miR-1199-5p, mmu-miR-199a-3p, mmu-miR-362-3p, mmu-miR-3097-3p,
mmu-miR-24-2-5p, mmu-miR-329-3p, mmu-miR-741-3p, mmu-miR-344-3p, mmu-miR-466n-3p, mmu-miR-674-5p, mmu-miR-292a-5p, mmu-miR-669f-3p, mmu-miR-466i-5p, mmu-miR-421-3p, mmu-miR-344b-3p, mmu-miR-150-5p, mmu-miR-3473d, mmu-miR-466o-3p, mmu-miR-696, mmu-miR-374b-5p, mmu-miR-342-5p, mmu-miR-15a-5p, mmu-miR-3089-5p, mmu-miR-297a-5p, mmu-miR-155-3p, mmu-miR-467e-5p, mmu-miR-129-1-3p, mmu-miR-466i-3p, mmu-miR-129-2-3p,
mmu-miR-19b-3p, mmu-miR-681, mmu-miR-30c-5p, mmu-miR-467f, mmu-miR-410-3p, mmu-miR-1a-3p, mmu-miR-466d-3p, mmu-miR-369-3p, mmu-miR-669c-3p, mmu-miR-212-3p, mmu-miR-467h, mmu-miR-143-3p, mmu-miR-467b-5p, mmu-miR-669h-3p, mmu-let-7b-5p, mmu-miR-128-3p, mmu-miR-761, mmu-miR-129-5p, mmu-miR-132-3p, mmu-miR-487b-3p, mmu-miR-5135, mmu-miR-452-5p, mmu-miR-684, mmu-miR-301a-3p, mmu-miR-712-5p,
mmu-miR-466m-3p, mmu-miR-3064-5p, mmu-miR-27b-3p, mmu-miR-466m-5p, mmu-miR-350-3p, mmu-miR-3473c, mmu-miR-466e-3p, mmu-miR-669m-5p, mmu-miR-541-5p, mmu-miR-3093-5p, mmu-miR-190a-5p, mmu-miR-466j, mmu-miR-466d-5p, mmu-miR-466l-5p, mmu-miR-139-5p, mmu-miR-452-3p, mmu-miR-9-5p, mmu-miR-124-3p, mmu-miR-7b-5p, mmu-miR-3087-3p, mmu-miR-3110-5p, mmu-miR-214-3p, mmu-miR-301b-3p, mmu-miR-877-3p, mmu-miR-669k-3p,
mmu-miR-1969, mmu-miR-3085-3p, mmu-miR-501-3p, mmu-miR-10a-5p, mmu-miR-1950, mmu-miR-1929-5p, mmu-miR-34b-5p, mmu-miR-335-3p, mmu-miR-201-5p, mmu-miR-495-3p, mmu-miR-136-5p, mmu-miR-466h-5p, mmu-miR-205-5p, mmu-miR-692, mmu-miR-804, mmu-miR-1896, mmu-miR-27a-3p, mmu-miR-717, mmu-miR-122-5p
